Organism: Homo sapiens
Source: TransmiR v3, ChIP-seq

Level 1: binding at a predicted promoter (116):
hsa-let-7e hsa-let-7i hsa-mir-101-1 hsa-mir-10396a hsa-mir-10397 hsa-mir-10398 hsa-mir-10399 hsa-mir-10522 hsa-mir-1184-1 hsa-mir-12114 hsa-mir-12121 hsa-mir-12127 hsa-mir-12128 hsa-mir-12133 hsa-mir-12136 hsa-mir-125a hsa-mir-1272 hsa-mir-1289-1 hsa-mir-1301 hsa-mir-1302-10 hsa-mir-1302-3 hsa-mir-1302-9 hsa-mir-130b hsa-mir-146b hsa-mir-181c
hsa-mir-181d hsa-mir-185 hsa-mir-195 hsa-mir-2467 hsa-mir-26a-1 hsa-mir-26a-2 hsa-mir-29b-2 hsa-mir-29c hsa-mir-301b hsa-mir-3124 hsa-mir-3125 hsa-mir-3127 hsa-mir-3128 hsa-mir-3153 hsa-mir-3155a hsa-mir-3181 hsa-mir-3183 hsa-mir-3188 hsa-mir-3199-1 hsa-mir-342 hsa-mir-34a hsa-mir-3610 hsa-mir-3648-2 hsa-mir-3663 hsa-mir-3665
hsa-mir-3671 hsa-mir-3688-2 hsa-mir-3692 hsa-mir-378i hsa-mir-3908 hsa-mir-3927 hsa-mir-4256 hsa-mir-4317 hsa-mir-4440 hsa-mir-4441 hsa-mir-4477a hsa-mir-4488 hsa-mir-4520-2 hsa-mir-4522 hsa-mir-4526 hsa-mir-4690 hsa-mir-4706 hsa-mir-4714 hsa-mir-4729 hsa-mir-4731 hsa-mir-4784 hsa-mir-4793 hsa-mir-4804 hsa-mir-486-1 hsa-mir-497
hsa-mir-5002 hsa-mir-5089 hsa-mir-5190 hsa-mir-548f-2 hsa-mir-548v hsa-mir-550a-1 hsa-mir-550a-2 hsa-mir-582 hsa-mir-606 hsa-mir-6083 hsa-mir-625 hsa-mir-626 hsa-mir-629 hsa-mir-636 hsa-mir-648 hsa-mir-6529 hsa-mir-6728 hsa-mir-6731 hsa-mir-6746 hsa-mir-676 hsa-mir-6763 hsa-mir-6794 hsa-mir-6813 hsa-mir-6819 hsa-mir-6835
hsa-mir-6842 hsa-mir-6859-2 hsa-mir-6891 hsa-mir-7-3 hsa-mir-760 hsa-mir-7706 hsa-mir-7844 hsa-mir-8065 hsa-mir-8089 hsa-mir-9-2 hsa-mir-922 hsa-mir-943 hsa-mir-9718 hsa-mir-9851 hsa-mir-9986 hsa-mir-99b

Level 2: binding at a promoter supported by high-throughput data (134):
hsa-mir-101-2, hsa-mir-103a-2, hsa-mir-1180, hsa-mir-1233-1, hsa-mir-1233-2, hsa-mir-1244-1, hsa-mir-1253, hsa-mir-1268b, hsa-mir-1273d, hsa-mir-1291, hsa-mir-1294, hsa-mir-1296, hsa-mir-1302-4, hsa-mir-17, hsa-mir-182, hsa-mir-183, hsa-mir-18a, hsa-mir-19a, hsa-mir-19b-1, hsa-mir-20a, hsa-mir-224, hsa-mir-2276, hsa-mir-2861, hsa-mir-2909, hsa-mir-3115,
hsa-mir-3131, hsa-mir-3137, hsa-mir-3139, hsa-mir-3150a, hsa-mir-3163, hsa-mir-3179-1, hsa-mir-3179-4, hsa-mir-3194, hsa-mir-3199-2, hsa-mir-33a, hsa-mir-340, hsa-mir-345, hsa-mir-3614, hsa-mir-3659, hsa-mir-3680-1, hsa-mir-378d-2, hsa-mir-3917, hsa-mir-3935, hsa-mir-3941, hsa-mir-3960, hsa-mir-4257, hsa-mir-4263, hsa-mir-4467, hsa-mir-4469, hsa-mir-4476,
hsa-mir-4485, hsa-mir-4499, hsa-mir-4503, hsa-mir-4511, hsa-mir-4515, hsa-mir-452, hsa-mir-4540, hsa-mir-4633, hsa-mir-4644, hsa-mir-4687, hsa-mir-4700, hsa-mir-4707, hsa-mir-4720, hsa-mir-4722, hsa-mir-4727, hsa-mir-4741, hsa-mir-4777, hsa-mir-4782, hsa-mir-4799, hsa-mir-5001, hsa-mir-5009, hsa-mir-5090, hsa-mir-5091, hsa-mir-5094, hsa-mir-548a-3,
hsa-mir-548aa-2, hsa-mir-548ac, hsa-mir-548an, hsa-mir-548b, hsa-mir-548o-2, hsa-mir-550a-3, hsa-mir-558, hsa-mir-5588, hsa-mir-559, hsa-mir-567, hsa-mir-5687, hsa-mir-5690, hsa-mir-579, hsa-mir-583, hsa-mir-632, hsa-mir-644a, hsa-mir-6504, hsa-mir-6512, hsa-mir-6513, hsa-mir-6515, hsa-mir-6717, hsa-mir-6734, hsa-mir-6736, hsa-mir-6743, hsa-mir-6766,
hsa-mir-6767, hsa-mir-6768, hsa-mir-6773, hsa-mir-6779, hsa-mir-6780a, hsa-mir-6786, hsa-mir-6787, hsa-mir-6800, hsa-mir-6814, hsa-mir-6815, hsa-mir-6825, hsa-mir-6826, hsa-mir-6827, hsa-mir-6830, hsa-mir-6846, hsa-mir-6848, hsa-mir-6854, hsa-mir-6859-3, hsa-mir-6866, hsa-mir-6870, hsa-mir-6871, hsa-mir-6879, hsa-mir-7107, hsa-mir-7109, hsa-mir-7704,
hsa-mir-7854, hsa-mir-7976, hsa-mir-92a-1, hsa-mir-941-1, hsa-mir-941-2, hsa-mir-941-3, hsa-mir-941-4, hsa-mir-941-5, hsa-mir-96

Transcription factor: ZNF777 (zinc finger protein 777)
